# dyspepsia

Organism: Homo sapiens
Source: Harmonizome dataset DISEASES Text-mining Gene-Disease Association Evidence Scores
Set type: disease
Association: gene-disease associations from automated text-mining of biomedical literature
Measurement: association by text-mining

Genes (158):
ATP4A ATP12A GAST MLN GHRL SEPTIN3 CCK PDE5A HTR3A MLNR HRH2 SPAG7 PTGS2 OCM2 OCM CCKAR SLC6A4 SST GNB3 CD79A LCT TRPV1 AVPR2 PGC CYP2C19
PPY ADGRL1 POMP PRAMEF10 HTR3D HTR3E TFF1 NAA50 CBLIF HTR1A CYBRD1 DNAJC16 PTGS1 SSTR3 FLNA PELO PPIG SP9 NLRP9 GHSR NLRC5 ACHE GLOD4 CHGA IL1B
DCLK3 AJAP1 SLC4A9 CAPS2 TFF2 ESPN HTR4 GRP INS CALCA FOS ALB CXCL8 VAT1 CRLF1 CCR9 NLRX1 HEPH GCG TPH1 HTR7 PDHX CYP2C9 FMO3 PPIB
FAT2 CHURC1 CHIA CAT CDK11A PER1 SOD2 TES ADRA2A LRP5 ARHGEF16 FKBP9 FKBP7 STK24 COG2 GKN1 DHDH GOT2 SI FKBP3 DRD2 GIT1 ALPG ALPP ALPL
FKBP6 GOT1 PTH BCHE TAC1 H2AC20 H2AC19 H2AC18 LEP FEZF1 TRPA1 BHLHE22 IFI44L OR10K1 FEZF2 PYY CD4 LARS1 TRPM5 RHOD GSTA1 ITM2B SLC6A15 HSPD1 NTS
TOX MGP ELP1 CLDN3 IGHE FAM131C GNAQ DTYMK CYP2D7 FKBP2 SRCIN1 CYP2D6 GSTA3 GSTA2 IGLV2-8 FBXO42 GSTA4 NDUFS3 PHF20 SEPTIN1 TRPV3 PRSS21 ASMT P2RX2 CCKBR
PDE7A COL14A1 CYTIP CRP SELPLG CRH AADACL3 MCM5
